Relations of Homo sapiens TNFAIP8L1 in MSigDB transcription factor motif sets, through Pathway Commons

TNFAIP8L1 has its expression controlled by MAZ; MYOG; TCF3.